microRNA set: ACAGAAC
Species: Rattus norvegicus
Database: miEAA, miRBase Seed family mature

microRNAs (1):
- rno-miR-1912-3p
